Organism: Caenorhabditis elegans
Source: Gene Ontology annotations
Aspect: biological process
Evidence codes: IBA biological aspect of ancestor; IEA electronic annotation

Genes annotated directly (3):
- bcs-1 (Mitochondrial chaperone BCS1): involved in, IBA; IEA
- C35D10.5 (Ubiquinol-cytochrome c chaperone domain-containing protein): involved in, IBA
- ddl-3 (TPR_REGION domain-containing protein): involved in, IEA; IBA

GO term: mitochondrial respiratory chain complex III assembly
The aggregation, arrangement and bonding together of a set of components to form the cytochrome bc(1) complex (also known as ubiquinol-cytochrome c reductase), in the mitochondrial inner membrane.
Identifier: GO:0034551
Synonyms: mitochondrial cytochrome bc(1) complex assembly
Parent terms: is a respiratory chain complex III assembly; is a mitochondrial respiratory chain complex assembly
